# Trunk fat mass 23128 raw

Organism: Homo sapiens
Source: Enrichr library UK Biobank GWAS v1
Set type: genes mapped to variants associated with a trait
Resource: https://www.ukbiobank.ac.uk/tag/gwas/

Genes (572):
AADAT, ABHD17C, ACAN, ACO1, ACSS2, ACYP2, ADAMTS10, ADAMTS14, ADAMTS17, ADAMTS3, ADAMTS6, ADAMTS9, ADAMTSL3, ADARB1, ADCY3, ADCY5, ADCY9, ADGRB3, ADGRG6, ADGRL2, ADH1B, ADK, ADPGK, AFF3, AGAP1,
AGBL2, AGBL4, AHCY, AJAP1, AK5, AKAP6, AKAP7, AKT3, ALKAL2, AMBRA1, ANKDD1B, ANKRD11, ANKRD31, ANTXR2, AP3B1, APC, APOE, AR, ARHGAP20, ARHGEF26, ARPP21, AS3MT, ASL, ATAD5, ATP13A1,
ATP2B1, ATP6V0A2, AUTS2, AXIN1, B3GAT1, BAG6, BBS1, BCL11B, BCL2, BCL7A, BDNF, BICDL1, BLTP3A, BMAL1, BNC2, BPTF, BRINP3, BRK1, BRSK2, C12orf42, C14orf39, C4orf33, CABLES1, CACNA1C, CADM2,
CADPS, CADPS2, CALCA, CAPZA1, CARMIL1, CBFA2T2, CBLL2, CCDC171, CCDC85A, CCDC91, CCND2, CCND3, CCNE1, CCNH, CDC27, CDC42SE2, CDH11, CDH13, CDH20, CDH7, CDK6, CELF1, CENPC, CEP120, CGGBP1,
CHFR, CHIC1, CHORDC1, CHRDL1, CHST1, CIRSR, CIT, CNBD2, COBLL1, COL11A1, COL16A1, COLGALT2, COPZ2, COX6A1, CPNE4, CRIM1, CRTAC1, CRTC1, CSF2, CSMD2, CTBP2, CWH43, CXXC5, CYP17A1, DACH2,
DACT1, DAXX, DCAF8L2, DCUN1D4, DENND1A, DIAPH3, DIS3L, DLG1, DLG2, DLG4, DLK1, DMD, DMXL2, DNAH10OS, DNAJB4, DNAJC1, DNAJC27, DNER, DOCK11, DOCK3, DPYD, DUSP10, DUSP13B, DUSP6, DYNC1I2,
E2F3, EBF1, EDA2R, EEF1AKMT2, EFEMP1, EFNA4, EFNA5, EFR3B, EHBP1, EIF3C, ENAH, EPHA3, EPHA4, ERBB4, ESR1, ETAA1, ETS2, ETV5, EYS, FAIM2, FAM13A, FAM182B, FAM220A, FAM9B, FANCL,
FBN2, FBXL17, FGF16, FHIT, FIBCD1, FKBP5, FLT3, FOXO3, FOXP1, FPGT-TNNI3K, FRG1BP, FRRS1L, FTO, FYN, GABBR1, GADD45G, GAK, GATB, GBE1, GCNT4, GDF5, GFRA2, GIPR, GIT1, GMDS,
GNA12, GNAT2, GNPDA2, GP2, GPR137, GPR151, GRB10, GRIA1, GRID1, GRM4, GRP, GTF3A, H2BC6, HEY2, HHIP, HIVEP1, HIVEP3, HLA-A, HLA-DQB1, HMGA2, HMGB1, HNF1A, HNF4G, HOMEZ, HOXA13,
HR, HRH4, HS6ST3, HSD17B12, HTR1A, HUWE1, ID4, IGF1R, IGF2BP1, IGSF9B, IL12RB1, ILRUN, INSYN1, IPO9, IQSEC1, IRF2BPL, IRS1, ITGAL, ITM2A, ITSN2, JADE2, JAKMIP3, JAZF1, JHY, KCNB2,
KCND3, KCNH2, KCNH5, KCNK3, KCNT2, KDM2B, KLC2, KLF14, KLF16, KLHL24, KMT5A, KNTC1, KRTAP4-16, KSR2, L3MBTL3, LACTBL1, LCORL, LDB2, LDLRAD4, LIN28B, LINGO1, LINGO2, LMO3, LMX1B, LONRF2,
LPA, LRFN2, LRFN4, LRFN5, LRIG1, LRMDA, LRRC37A2, LSAMP, LUM, LYPLAL1, LYZL4, MACF1, MACROD2, MAD1L1, MAFB, MAFF, MAML3, MAN1A1, MAN2B1, MAP2K5, MAPK14, MAPK6, MAPKAPK3, MAPT, MAST3,
MAST4, MC4R, MCHR2, MDGA2, MED13L, MED23, MEF2C, METTL3, METTL4, MEX3A, MIB2, MLLT10, MLXIP, MMS22L, MPPED2, MRAS, MSMP, MST1R, MTMR11, MTOR, MUCL3, MVK, MYH15, MYO19, MYO1F,
NAALAD2, NAGLU, NCKIPSD, NCOA6, NECTIN2, NEDD1, NEGR1, NEO1, NFAT5, NFIC, NFIL3, NFU1, NIM1K, NINL, NKAIN2, NLGN1, NOMO1, NPC1, NPC2, NPIPB6, NR2F1, NRP1, NRXN3, NSUN3, NTM,
NTMT1, NUDT12, OLFM3, OLFM4, OPRM1, OPTC, OR12D2, OTUD4, OTUD7B, PA2G4, PABPC4, PARD3B, PARK7, PATJ, PAX2, PCDH17, PCDH18, PCSK1, PCSK2, PCSK5, PDCD6, PDE1C, PDE4B, PDILT, PDZRN4,
PEPD, PHACTR1, PIK3C3, PIK3R1, PKD1, PKHD1, PLA2G6, PLEKHA1, PMFBP1, PNPLA1, POC5, POM121C, POM121L2, POU3F3, POU6F2, PPARA, PPARD, PPARG, PPL, PPM1G, PPP1CB, PRDM2, PRDM4, PRDM5, PRKACB,
PRKD1, PRMT6, PROS1, PRSS16, PSMD9, PTBP2, PTGFR, PURG, PUS7, PWP1, QKI, R3HDM1, RAB27B, RABEP1, RANBP17, RAPGEF6, RAPGEFL1, RARB, RASA3, RASEF, RASGEF1B, RBFOX1, RBM26, RBMS3, RCC1L,
REEP5, RELN, RERGL, RHOA, RIT2, RMC1, RNF5, RPP21, RPS10-NUDT3, RPTOR, RRAGD, RRAS2, RSBN1L, RSRC2, RSU1, RTL3, RTN4, RTN4RL1, SART1, SATB1, SBNO1, SCAND3, SCUBE3, SCYL1, SEC16B,
SETBP1, SETD5, SGCZ, SH2B1, SHTN1, SKAP1, SLC10A2, SLC15A5, SLC16A2, SLC16A7, SLC22A3, SLC25A37, SLC2A2, SLC30A10, SLC39A11, SLC39A8, SLCO3A1, SLIT2, SLITRK6, SMAD3, SNTA1, SNX19, SNX27, SOS2, SPATA18,
SPATA21, SPHKAP, SPRY4, SRRM2, SRSF9, SSBP2, SSBP3, ST7L, STK24, STK33, STT3B, STX1B, STXBP6, SULF2, SYT14, SYT16, TAL1, TAOK2, TARS2, TCERG1L, TCF7L2, TEAD1, TEF, TEX10, TEX29,
TFAP2B, TFAP2D, THEM6, TLE1, TLR4, TMEFF2, TMEM161B, TMEM165, TMEM18, TMEM182, TMEM219, TMEM60, TNKS, TNRC6A, TOM1L1, TOPAZ1, TRAF3, TRIB1, TRIM13, TRIM27, TRIM66, TRIP12, TRPS1, TSEN15, TSHZ2,
TSNARE1, TTC12, TUBB, TUFM, UBE2E3, UBE3D, UBTF, UBXN7, ULK4, UNC5C, UNC79, UPF3A, UPK3B, UTP18, VEGFA, WBP2, WNK1, WSCD2, WWP2, XXYLT1, YARS1, YTHDF3, YWHAB, ZBTB38, ZBTB7A,
ZBTB7C, ZC3H4, ZCCHC4, ZDHHC15, ZDHHC21, ZEB2, ZFAT, ZFHX3, ZFHX4, ZFP64, ZGPAT, ZHX3, ZIC3, ZMIZ2, ZMYM2, ZNF101, ZNF165, ZNF19, ZNF322, ZSCAN2, ZSCAN23, ZZEF1
